# Zfp114 (zinc finger protein 114)

Organism: Mus musculus
Source: DoRothEA, low-confidence levels D and E
Confidence scale: A (highest, curated) to E (lowest, predicted from motifs or co-expression)

Confidence E, positive mode of regulation (24):
- Acad10 (acyl-Coenzyme A dehydrogenase family, member 10)
- Acad12 (acyl-Coenzyme A dehydrogenase family, member 12)
- Akap3 (A kinase anchor protein 3)
- Amt (aminomethyltransferase)
- Cep162 (centrosomal protein 162)
- Ero1b (endoplasmic reticulum oxidoreductase 1 beta)
- Fam227b (family with sequence similarity 227, member B)
- Hmgn3 (high mobility group nucleosomal binding domain 3)
- Kcnn2 (potassium intermediate/small conductance calcium-activated channel, subfamily N, member 2)
- Lias (lipoic acid synthetase)
- Ndrg3 (N-myc downstream regulated gene 3)
- Nek10 (NIMA (never in mitosis gene a)- related kinase 10)
- Pierce2 (piercer of microtubule wall 2)
- Ptgr3 (prostaglandin reductase 3)
- Pxmp4 (peroxisomal membrane protein 4)
- Rnf43 (ring finger protein 43)
- Spag8 (sperm associated antigen 8)
- Srgap3 (SLIT-ROBO Rho GTPase activating protein 3)
- Trim45 (tripartite motif-containing 45)
- Zfp11 (zinc finger protein 11)
- Zfp382 (zinc finger protein 382)
- Zfp78 (zinc finger protein 78)
- Zkscan6 (zinc finger with KRAB and SCAN domains 6)
- Zmynd12 (zinc finger, MYND domain containing 12)
